GO term: peptidyl-cysteine S-nitrosylase activity
Species: Gallus gallus
Database: Gene Ontology annotations
Description: Catalysis of the transfer of a nitric oxide (NO) group to a sulphur atom within a cysteine residue of a protein.
Identifier: GO:0035605
Synonyms: S-nitrosylase activity
Parent terms: is a transferase activity, transferring nitrogenous groups; is a catalytic activity, acting on a protein
Aspect: molecular function
Evidence codes: IEA electronic annotation; ISS sequence or structural similarity

Genes annotated directly (2):
- GAPDH (glyceraldehyde-3-phosphate dehydrogenase): enables, ISS; IEA
- NOS1 (nitric oxide synthase 1): enables, IEA
